# Kcng3

Organism: Mus musculus
Source: miEAA, miRTarBase mature

microRNAs (6):
- mmu-miR-1912-5p
- mmu-miR-466f-3p
- mmu-miR-466i-3p
- mmu-miR-466q
- mmu-miR-467f
- mmu-miR-669c-3p
